Organism: Homo sapiens
Source: Harmonizome dataset JASPAR Predicted Human Transcription Factor Targets 2025
Set type: transcription factor
Association: target gene-transcription factor associations predicted using known transcription factor binding site motifs
Measurement: association by computational motif search

Genes (846):
UGT2A2, ZBED1, H4C15, OR4F17, EFCAB13, PYDC5, NT5C1B-RDH14, CLDN18, PNKD, MEP1A, HHLA1, SPANXA2, TAFA2, DHRSX, FGFRL1, SLC39A13-AS1, MRAS, LCE7A, WNT16, STK32A, CXXC1, KLK1, DEFB134, LILRB1, RNASE1,
GYPE, NRSN1, OR56B2, GZMK, RGPD5, KCNMB3, FBF1, OR52B2, UBAP1L, GPR151, CLEC1B, RGS18, RGS20, IAPP, OR1Q1, DDX17, PRPS1L1, LUM, BPIFB4, ESYT1, ZC3H10, DAZL, SLC22A9, MUCL3, PDE8B,
FMC1-LUC7L2, OR1J4, KRTAP3-1, GALNT17, VCY1B, ZNF547, MCMDC2, VCX, CCDC112, CPE, IL17F, SMAD4, MYH15, HSPA2, PALMD, OR11H4, OR4D1, PLS1, HBS1L, KDM3A, OR4F15, CSF2RB, TTR, SLC26A3, TPD52L1,
TREM2, KRTAP3-2, FBN2, TRIM40, STATH, MRPL50, CHI3L2, SUMF2, MIPEP, HTN1, UBE2NL, TTLL3, FAM13B, NT5E, RNASE3, IQCF1, SNX20, PRKG1, DNAJC12, TRHDE, SEC16B, ZNF155, KLHL10, TMEM209, KLF17,
ENPP6, GNE, PI15, SPAAR, ZNF211, OR8H1, OR10D3, SPADH, ZNF577, AREG, FBXO38, MAST2, IL17B, GCNT7, FNDC8, RAD51D, REP15, RAMACL, SLC22A1, CTU1, ZKSCAN2, CFHR5, GSDMB, PCDHA2, SERPINA12,
TLR7, CLPB, OR8G3, XRCC4, KLKB1, PLPP6, OR51B2, KRT36, GET1, SPRR2D, SPDYE8, GEN1, RTP1, TAAR1, KCNJ16, CFAP299, CYP2C9, DEPTOR, SOAT2, DUSP22, DNTT, SCYGR5, ZNRF1, RPL10L, C1QTNF7,
TRIM6-TRIM34, MYADM, HLA-DOB, ABCD2, PSMD3, KIF5A, LGALS3, DNPEP, PHYHD1, BUB1B-PAK6, OR10J1, FAM216B, DEFB127, STAMBPL1, VMA21, GUCA1ANB-GUCA1A, SRRM5, MOGAT2, SLC35A1, RAD54L2, DOK3, SPTLC3, DUSP19, OR2G2, DUSP28,
ISG20, SRP19, MS4A10, SPANXA1, MLLT10, YKT6, USP11, FAM236C, ARMCX5-GPRASP2, RGS14, DDI2, CDH26, TSC1, PCDHA11, RCAN2, ZBTB14, ZNF396, PLGLB2, SIAE, SELENOH, PRKG2, GTPBP6, ZNF778, H3C7, CD44,
FPGT-TNNI3K, CALR, RINT1, CLDN12, PLGLB1, TEX26, CLEC4M, PSMB2, APH1B, LPA, DAG1, NLRP12, ZNF532, CHGB, ERN2, AFDN, ERC2, LAGE3, LDB2, RFT1, SCAPER, KRT34, RGS21, FRMPD4, AQP4,
PLA2G5, CMTR1, R3HCC1, NOL10, TNFAIP6, GUCA2A, ZNF140, CNGB3, OLFML3, AKR1C3, CDKN1B, FAM217A, OR56A4, SENP2, ZNF658, ELMO2, SPATS2, RIOX2, STK31, DDX18, ALDH7A1, ARF6, DEFB107B, SIDT1, TLR3,
TMEM236, ADAM20, GASK1B, MINDY4B, STRIP1, PIPOX, SLC25A46, LOC107987479, BNIP3L, OR5M1, OR52B4, TCF12, CCL15, KRTAP19-3, OR1L6, POLA1, ADGRG1, CYP4X1, TCEAL6, KRTAP2-3, GORASP1, CABP7, NOX5, OR2A25, ASIC1,
THSD1, RAB39B, CALHM5, SULT1C3, CXCR6, ICAM4, KCNA2, OR2G6, OR10J4, ST8SIA1, OR6N2, HNRNPA1L2, KIAA1210, OR4D6, AREL1, FCF1, RALGPS2, PDCL2, LNC-LBCS, PECAM1, DCAF12, PRR23D2, STK26, KCNN2, ERICH2,
CR2, PROKR1, OR10A4, VGLL1, OR52L1, XIRP2, ZNF738, OR9G9, OXNAD1, DPH3, DHX34, GBA3, GYPB, PPP1R21, RNASE2, PIKFYVE, RAB14, KRTAP22-2, CPA4, ICE1, NXPE2, OLFM3, CCL23, MCM10, MAS1L,
MMP3, JHY, UBXN4, FOLR3, IL20, CYP17A1, WNT2B, ADGRE2, AMTN, CTAGE8, BASP1, TMPRSS11F, CAVIN4, CTSS, CTPS1, CDKAL1, TRIM29, ADGRG4, NAT8, ZNF254, FOXR2, MUSK, RFX2, CT45A8, SPIN2A,
A4GNT, HMGB4, FOXO4, CD207, AZIN1, SCYGR6, VDAC3, FSD2, GREM2, MIURF, OPN1MW3, TFEC, APOF, DPM2, SLCO1B1, CILP, XAB2, OR56B1, KRTAP12-1, IL26, ARHGAP18, TTF2, SKIC2, SLC7A11, IL36G,
ESR2, RNF14, DHRS7, DNAJB8, TOX4, TEX13D, H1-7, PODXL, UGT2B4, SERPINB7, ITPRID1, LRRC53, CHMP5, LMO7, GFRA1, FCRLB, ARMC12, SWT1, SRPX2, ADGRL2, DDHD2, OR11H1, OR11H12, SLITRK5, KIFC1,
VXN, GDAP1L1, ZNF761, SMCP, SPRY3, ACSL6, MRAP2, AMY2B, CYB5D2, BPY2B, BPY2, AK8, PPT2, OR9Q1, CDH17, IGBP1C, TEX14, TNFRSF19, FLRT3, GCNT1, KASH5, HMGN5, SH3BGRL, TAS2R19, CDH9,
OR2T8, BMX, H2AC11, ZP2, STX19, WWC1, BMP15, CFAP126, VEPH1, DEPDC4, MRGPRE, LIAS, RPL9, USP20, NME7, DEFB104A, LCP2, ERMN, SLC6A2, CSTF2T, LNX1, ITM2C, CFH, SYNGAP1, LRRC10,
PDHX, CSNK2A3, BOLA2B, POTEJ, CEMIP2, TMEM165, RPS6KA6, NOMO1, NOMO3, SERINC4, DDX1, BSN, OR5B2, PPRC1, AKAP9, KRT33B, SUPV3L1, PSD4, MAPK8, ANTXR2, LECT2, HTATIP2, DOK7, SEC14L4, KPNA2,
LSMEM2, SH3BP5, KLHL4, C1S, PPIP5K2, GIN1, DPEP1, FGF12, FAM90A19, INPP5B, WDR41, OR5AP2, AAAS, IGBP1, PCDHB16, CD300LD, NPRL2, OR5AK2, MS4A5, COBLL1, CEP15, TRAFD1, SPATA31E1, GLRA2, PYROXD2,
MS4A2, IFNA16, PTPN2, PDPK1, LRRIQ1, TSPAN19, TASOR2, AKR1C1, PLEKHF2, TIAM2, ZSCAN16, CELA1, ECT2L, NFATC4, POP7, YJU2, CTNNAL1, MYL2, MYH14, POU2F3, SPACA3, MREG, KIF4B, ASB17, LYPD6B,
UTP6, URI1, TGM4, AMBP, WFDC11, ARHGEF18, FDCSP, CYP4Z1, MFSD11, NFIB, ZSCAN5C, CD163L1, OR8H3, KCNK16, RTF1, WNK4, ZCCHC13, MAPRE2, OR52A5, CSTA, RTL3, IL4, IL36RN, CSF1R, REG4,
SAMTOR, PACRGL, ITIH3, SMR3A, MUC5AC, GUCA1C, CCL11, OR52B6, TNFSF13B, DRC8, HIF1AN, TAAR6, METTL6, SLC22A2, VENTX, PMPCB, PKD1L3, KLRF1, ZSWIM5, RPL13A, HSFX3, PHF24, CLCA1, HSFX4, TAS2R41,
GON7, POU1F1, POLI, DGKB, SERTM1, MAGEB18, ABHD14A, VRK2, SLC17A1, GSG1, AKNA, OR2M4, RPL21, RNF148, CCDC196, AKAP12, TRIM27, B4GALT3, SPRYD4, HS3ST3B1, SLC16A9, KLHL28, BRS3, TMEM106B, SMC3,
AHR, ADGRG7, TAC4, TSSK1B, PTP4A1, SLC22A25, RSPH4A, OR2B3, ACSS3, EIF2B5, TCAIM, PRR13, IFIT1B, ZNF793, TMEM131L, UBLCP1, KRTAP21-1, KANSL3, CHEK1, BTK, RPL36A, IFNA7, SMARCA2, NEU2, NRN1L,
BCR, PPFIBP1, CXCL6, JAGN1, DNAJB7, NUBPL, PXMP2, PCARE, TCERG1, CLEC2A, POTEB, NMT1, BCKDHA, GCA, HOXD11, PTPRC, SETD1A, SSX4, F13B, IFTAP, NDUFC2, LYPD8, SPANXD, GNMT, OMG,
IL22RA2, COPS4, DNM2, NAALADL1, FAM13A, TRRAP, PRAMEF2, SLC9A8, NLRP6, AP2A2, ZNF566, SH2B3, INPP1, ARL5C, CEP350, CYB5R2, TMEM128, SMIM21, EIF2S3B, OCSTAMP, SLC39A10, EFCAB8, FATE1, OR12D1, CPO,
CTRL, OR14K1, CHORDC1, EXD1, HTR3E, JCHAIN, JPT1, ZFYVE26, NEDD9, BID, TLR9, MAP1LC3A, TTYH1, PRDX5, PDE6G, GPR141, TP53RK, SLC22A13, ARL11, ANKRD34C, ADAMDEC1, LCE2D, FAM111A, BPY2C, BEST1,
EPX, CAMKK2, LRP12, NAXD, LACTBL1, PTBP2, STX12, TRO, SFTPB, ZNF324B, TARP, IFI44, IL1R2, USP40, CFHR3, ANGPT1, ATP5MC1, OR2AJ1, CTNNA2, IQCF2, NSG2, TSPAN1, ALG10B, SMR3B, AQP6,
SPATA24, SIRPG, SIGLEC1, DLX4, PLPPR2, CFAP74, BMS1, CLTRN, CCT8, ATOH8, OR2A42, PCDH18, OR51E1, TMPRSS3, LYG2, MEPE, NDUFB2, ZBTB10, PPP1R26, TRIT1, CD5L, HECA, LAIR2, OR4N2, SMCO1,
COPS7A, EPG5, OR8H2, IFNA10, DNASE2B, WASH8P, LUZP2, DUS4L, VCX3B, OR4K3, MMP7, CD101, ABCC2, MTRFR, NGLY1, RXFP2, DEFB109B, IL33R, LCE2C, VMA22, CXCL8, MTMR2, ADH7, HSD3B1, SPMIP2,
SMIM9, PPIG, DYNAP, C3, FBXO7, PPIB, FMO4, PTPRU, TAX1BP1, KHDC1L, PDXP, RNF7, GPM6A, GTF3A, HAO1, SRP68, LIPF, EGFL7, GNRH1, DYNC1I2, TMA7B, MUC22, KCNMB1, RPSA2, PRR20E,
RTP2, CYSLTR2, RTCB, SCG2, RRP36, GM2A, TGFBI, DCAF8L2, OR1S1, GLRB, HNF1A, NEUROD2, OR4Q2, SPTBN4, OR13D1, IFT81, CRYBG2, ABCC11, FETUB, FBXL12, UBL5, EID1, ATAD1, PRSS38, LAMP5,
HSH2D, REG3A, CLASP1, HOMEZ, NEUROD6, TMPRSS11E, ODAD2, UBR2, SERTM2, ARTN, SRFBP1, TRIM64C, POLGARF, ZNF226, SYT4, ATAD2, NTAQ1, UGT1A5, IL12RB1, ELOF1, ZNF491

Set: BHLHA15
basic helix-loop-helix family, member a15.  (NCBI Entrez Gene Database, 168620)
Link: https://ncbi.nlm.nih.gov/gene/168620
